abnormal basilar membrane morphology
Mus musculus, Mouse Genome Informatics, Mammalian Phenotype annotations of single-gene genotypes

any structural anomaly in the membrane extending from the bony spiral membrane to the basilar crest of the cochlea; it forms the greater part of the floor of the cochlear duct separating the latter from the scala tympani, and it supports the organ of Corti

Identifier: MP:0004308
Synonyms: abnormal basilar lamina morphology; abnormal basilar membrane of cochlear duct morphology; abnormal lamina basilaris cochleae morphology; abnormal lamina basilaris ductus cochlearis morphology; abnormal membrana basilaris morphology
Parent terms: is a abnormal cochlea morphology

Genes whose perturbation gives this phenotype (5):
- Apoe (apolipoprotein E): Apoe<tm1Unc>/Apoe<tm1Unc> PMID:16051453
- hml: hml/hml PMID:21179397
- Ids (iduronate 2-sulfatase): Ids<tm1Dkji>/Y PMID:22847837
- Kcnq1 (potassium voltage-gated channel, subfamily Q, member 1): Kcnq1<tm1Apf>/Kcnq1<tm1Apf> PMID:15891643
- Pou4f3 (POU domain, class 4, transcription factor 3): Pou4f3<tm1Rsd>/Pou4f3<tm1Rsd> PMID:10452377
